3-Methylthiofentanyl Action Pathway
Homo sapiens, PathWhiz, Enrichment Map gene sets

Identifier: PW000656

Genes (30):
- ADRA1A (adrenoceptor alpha 1A)
- ATP1A1 (ATPase Na+/K+ transporting subunit alpha 1)
- ATP1A2 (ATPase Na+/K+ transporting subunit alpha 2)
- ATP1A3 (ATPase Na+/K+ transporting subunit alpha 3)
- ATP1A4 (ATPase Na+/K+ transporting subunit alpha 4)
- ATP1B1 (ATPase Na+/K+ transporting subunit beta 1)
- ATP1B2 (ATPase Na+/K+ transporting subunit beta 2)
- ATP1B3 (ATPase Na+/K+ transporting subunit beta 3)
- ATP1B4 (ATPase Na+/K+ transporting family member beta 4)
- CACNA1A (calcium voltage-gated channel subunit alpha1 A)
- CACNA2D2 (calcium voltage-gated channel auxiliary subunit alpha2delta 2)
- CACNB1 (calcium voltage-gated channel auxiliary subunit beta 1)
- CHRNA4 (cholinergic receptor nicotinic alpha 4 subunit)
- CHRNB2 (cholinergic receptor nicotinic beta 2 subunit)
- DRD1 (dopamine receptor D1)
- FXYD2 (FXYD domain containing ion transport regulator 2)
- GRIN1 (glutamate ionotropic receptor NMDA type subunit 1)
- GRIN2A (glutamate ionotropic receptor NMDA type subunit 2A)
- GRIN3A (glutamate ionotropic receptor NMDA type subunit 3A)
- HTR1A (5-hydroxytryptamine receptor 1A)
- KCND2 (potassium voltage-gated channel subfamily D member 2)
- KCNIP2 (potassium voltage-gated channel interacting protein 2)
- OPRM1 (opioid receptor mu 1)
- PCSK2 (proprotein convertase subtilisin/kexin type 2)
- POMC (proopiomelanocortin)
- SCN10A (sodium voltage-gated channel alpha subunit 10)
- SCN1B (sodium voltage-gated channel beta subunit 1)
- SLC6A2 (solute carrier family 6 member 2)
- SLC6A3 (solute carrier family 6 member 3)
- SLC6A4 (solute carrier family 6 member 4)
